larval central nervous system (part 2 of 2)
Drosophila melanogaster, Alliance of Genome Resources curated wild-type expression

Central nervous system of the embryo/larva.

Identifier: FBbt:00001919
Synonyms: embryonic/larval central nervous system; embryonic/larval CNS
Parent terms: is a central nervous system; part of larval nervous system
Child terms with annotated genes: larval ventral nerve cord (1655); larval anterior commissure (13); larval posterior commissure (13); larval neuromere (357); larval DN period neuron (8); larval brain (734); embryonic/larval stomatogastric nervous system (18); larval neuroblast (57); embryonic/larval CNS subperineurial glial cell (39); larval Ms cell of pars intercerebralis (3); cell body rind of larval central nervous system (40); larval subesophageal zone (68); larval sensory compartment (41); larval interneuron (114); larval neuropil glial sheath (109); embryonic/larval CNS perineurial glial cell (13); larval anterior large descending DN Tachykinin neuron (1); larval subesophageal Leucokinin neuron (2); larval dopaminergic SM1 neuron (2); larval VNC-innervating Hugin neuron (2); larval prothoracic CCAP neuron (1); larval mesothoracic CCAP neuron (2)
Further genes annotated only to more specific terms: 1654

Genes expressed here, continued:
- Amph: (third instar larval stage, western) PMID:11733051
- Nap1 (Nucleosome assembly protein 1): (wandering third instar larval stage, in situ reporter)
- sim: (first instar larval stage, in situ reporter) PMID:28306125
- PNPase: (wandering third instar larval stage, in situ reporter)
- Pal1 (Peptidyl-alpha-hydroxyglycine-alpha-amidating lyase 1): (third instar larval stage, immunohistochemistry) PMID:15198673
- unc-119: (embryonic stage 16, RNA in situ) PMID:10858820; (embryonic stage 17, RNA in situ) PMID:10858820
- Srpk79D: (embryonic stage, RNA in situ) PMID:19771148
- side-VII: (embryonic stage 14, RNA in situ) PMID:28829740
- SF2: (wandering third instar larval stage, in situ reporter)
- Su(H) (Suppressor of Hairless): (wandering third instar larval stage, in situ reporter)
- GABA-B-R1: (embryonic stage 14, RNA in situ) PMID:11168554; (embryonic stage 15, RNA in situ) PMID:11168554; 2 more
- CG4612 (uncharacterized protein): (wandering third instar larval stage, in situ reporter)
- JhI-21: (third instar larval stage, immunohistochemistry) PMID:26805723
- Pdp1: (embryonic stage 15, immunohistochemistry) PMID:10926776; (embryonic stage 16, immunohistochemistry) PMID:10926776
- how: (larval stage, in situ reporter) PMID:12672020
- TBPH: (larval stage, immunohistochemistry) PMID:19379745; (larval stage, immunohistochemistry) PMID:23727833
- nito: (embryonic stage 15, RNA in situ) PMID:27919077
- Atg1: (embryonic stage 16, RNA in situ) PMID:19056884
- spir: (embryonic stage 14, RNA in situ) PMID:22129300; (wandering third instar larval stage, in situ reporter)
- sNPF-R: (third instar larval stage, in situ reporter) PMID:23760890
- CG14253: (wandering third instar larval stage, in situ reporter)
- comt: (larval stage, western) PMID:11389191; (third instar larval stage, immunohistochemistry) PMID:11389191
- Galphao: (embryonic stage 17, RNA in situ) PMID:10352022; (embryonic stage 15, RNA in situ) PMID:10352022; 10 more
- Hey: (third instar larval stage, immunohistochemistry) PMID:20040486
- bab2: (wandering third instar larval stage, immunohistochemistry) PMID:11973274
- Ent2: (larval stage, RNA in situ) PMID:20371825
- CG10286: (wandering third instar larval stage, in situ reporter)
- pasi2: (dorsal closure stage, RNA in situ) PMID:26329602; (embryonic stage 14, RNA in situ) PMID:26329602; 7 more
- smid (smallminded): (larval stage, in situ reporter) PMID:9524263
- Grasp65: (wandering third instar larval stage, in situ reporter)
- dom: (third instar larval stage, immunohistochemistry) PMID:11262242
- daw: (wandering third instar larval stage, RNA in situ) PMID:18820452
- CG13029: (embryonic stage, RNA in situ) PMID:18719403
- lute: (embryonic stage 16, RNA in situ) PMID:18855900
- wde: (wandering third instar larval stage, in situ reporter)
- defl: (late extended germ band stage, RNA in situ) PMID:19326441; (embryonic stage 17, RNA in situ) PMID:19326441; 8 more
- mir-960 (mir-960 stem loop): (embryonic stage 17, RNA in situ) PMID:30528775; (embryonic stage 14, RNA in situ) PMID:30528775; 2 more
- GlcAT-P: (third instar larval stage, RT-PCR) PMID:29499182
- Fur1: (embryonic stage 16, in situ reporter) PMID:23063363; (third instar larval stage, immunohistochemistry) PMID:12642483
- rpr: (embryonic stage 17, RNA in situ) PMID:21558369; (embryonic stage 15, RNA in situ) PMID:21558369; 1 more
- Dlip3: (embryonic stage, immunohistochemistry) PMID:18761008
- ssh: (wandering third instar larval stage, in situ reporter)
- orb2: (larval stage, in situ reporter) PMID:23083740; (embryonic stage, in situ reporter) PMID:23083740
- sbb: (wandering third instar larval stage, in situ reporter); (larval stage, RNA in situ) PMID:10880478; 2 more
- vg: (embryonic stage 13, immunohistochemistry) PMID:18987343; (embryonic stage 14, immunohistochemistry) PMID:8049469; 3 more
- Hem: (embryonic stage 17, RNA in situ) PMID:10766742; (embryonic stage 14, RNA in situ) PMID:10766742; 3 more
- Pgant9: (wandering third instar larval stage, RT-PCR) PMID:30158631
- fend: (embryonic stage 17, RNA in situ) PMID:11984842; (embryonic stage 16, RNA in situ) PMID:11984842
- CG10344: (embryonic stage, RNA in situ) PMID:18719403
- kek5: (embryonic stage, immunohistochemistry) PMID:19013143
- lncRNA:acal: (embryonic stage 11, RNA in situ) PMID:25710168; (embryonic stage 17, RNA in situ) PMID:25710168; 6 more
- SerT: (larval stage, transcript expression) PMID:8197200
- brm: (embryonic stage 13, RNA in situ) PMID:7908117; (embryonic stage 15, RNA in situ) PMID:7908117; 3 more
- Drep2: (embryonic stage 17, RNA in situ) PMID:25392983
- Nmdar1: (embryonic stage 16, RNA in situ) PMID:11032867
- GABPI: (embryonic stage, RNA in situ) PMID:18719403
- INPP5E: (wandering third instar larval stage, in situ reporter)
- Pdi: (embryonic stage, in situ reporter) PMID:17327273
- Gug: (embryonic stage 16, immunohistochemistry) PMID:11792320; (embryonic stage 17, immunohistochemistry) PMID:11792320; 9 more
- Csas: (late embryonic stage, RNA in situ) PMID:23884937; (larval stage, RNA in situ) PMID:23884937
- CR43276: (wandering third instar larval stage, in situ reporter)
- lbe: (late embryonic stage, RNA in situ) PMID:9006070; (late embryonic stage, immunohistochemistry) PMID:9006070
- usp: (wandering third instar larval stage, western) PMID:8088449
- da (daughterless): (larval stage, western) PMID:8217842
- spict: (embryonic stage 14, RNA in situ) PMID:17220882
- GluRIB: (embryonic stage 16, RNA in situ) PMID:11032867
- side-II (sidestep II): (embryonic stage 15, RNA in situ) PMID:28829740
- H15: (embryonic stage 12, in situ reporter) PMID:10656766; (embryonic stage 13, in situ reporter) PMID:10656766; 2 more
- santa-maria: (wandering third instar larval stage, RNA in situ) PMID:21948708; (third instar - cleared gut stage, RNA in situ) PMID:21948708
- Gprk2: (wandering third instar larval stage, in situ reporter) PMID:29565247; (larval stage, immunohistochemistry) PMID:9217001; 1 more
- br: (prepupal stage P4(i), northern) PMID:9647692; (third instar - cleared gut stage, northern) PMID:9647692; 39 more
- Dcp-1: (embryonic stage 16, RNA in situ) PMID:8999799; (embryonic stage 17, RNA in situ) PMID:8999799
- ph-d: (embryonic stage 16, immunohistochemistry) PMID:1353445
- mael (maelstrom): (embryonic stage 17, RNA in situ) PMID:21885285; (embryonic stage 16, RNA in situ) PMID:21885285
- Ythdf: (embryonic stage 15, RNA in situ) PMID:27919077
- CG18810: (embryonic stage, RNA in situ) PMID:18719403
- hiw: (larval stage, western) PMID:21874015
- zfh1: (embryonic stage 15, RNA in situ) PMID:19863267; (embryonic stage, immunohistochemistry) PMID:22666326
- Pc: (embryonic stage 16, RNA in situ) PMID:1898775; (embryonic stage 16, immunohistochemistry) PMID:1353445; 1 more
- Lkr: (third instar larval stage, in situ reporter) PMID:30457986
- apt (apontic): (wandering third instar larval stage, in situ reporter)
- Men-b: (wandering third instar larval stage, in situ reporter)
- crq: (third instar - cleared gut stage, RNA in situ) PMID:21948708
- Srrm1: (embryonic stage 13, RNA in situ) PMID:24907259; (embryonic stage 17, RNA in situ) PMID:24907259; 3 more
- twit: (third instar larval stage, RNA in situ) PMID:20652954
- dsb: (wandering third instar larval stage, RNA in situ) PMID:21948708; (third instar - cleared gut stage, RNA in situ) PMID:21948708
- unc-104: (embryonic stage 12, immunohistochemistry) PMID:17643120; (embryonic stage 13, immunohistochemistry) PMID:17643120; 6 more
- subdued (subdued): (larval stage, in situ reporter) PMID:25505177
- CG2021: (wandering third instar larval stage, in situ reporter)
- Scgdelta (Sarcoglycan delta): (embryonic stage, RNA in situ) PMID:15161095
- CG17196: (embryonic stage, RNA in situ) PMID:18719403
- side: (embryonic stage 12, immunohistochemistry) PMID:19369411; (embryonic stage 13, immunohistochemistry) PMID:19369411
- Gr43a: (third instar larval stage, in situ reporter) PMID:23850280
- Aplip1: (late embryonic stage, RNA in situ) PMID:11912189
- C3G: (embryonic stage, RNA in situ) PMID:20209136
- Ubc6: (wandering third instar larval stage, in situ reporter)
- Pngl: (wandering third instar larval stage, RNA in situ) PMID:20479940
- capt (capulet): (embryonic stage 17, immunohistochemistry) PMID:12441051; (embryonic stage 16, immunohistochemistry) PMID:12441051
- Fs(2)Ket: (embryonic stage 16, RNA in situ) PMID:11102382; (embryonic stage 17, RNA in situ) PMID:11102382; 2 more
- Ms: (third instar larval stage, immunohistochemistry) PMID:11897395; (wandering third instar larval stage, mass spec) PMID:15706625; 1 more
- egh (egghead): (embryonic stage 17(i), RNA in situ) PMID:16979554; (embryonic stage 17, RNA in situ) PMID:16979554; 6 more
- Bacc: (wandering third instar larval stage, in situ reporter)
- gce: (early third instar larval stage, RT-PCR) PMID:21968404; (wandering third instar larval stage, in situ reporter) PMID:28522854
- Nak: (wandering third instar larval stage, in situ reporter)
- Nup205: (wandering third instar larval stage, in situ reporter) PMID:9215645; (first instar larval stage, in situ reporter) PMID:18245337; 2 more
- Btk: (first instar larval stage, immunohistochemistry) PMID:2498164
- wrd: (third instar larval stage, immunohistochemistry) PMID:16957085
- ase: (third instar larval stage, RNA in situ) PMID:2510998
- Nplp3: (wandering third instar larval stage, mass spec) PMID:15706625; (wandering third instar larval stage, mass spec) PMID:12171930
- Cul5: (embryonic stage, immunohistochemistry) PMID:21869472
- Lgr3: (third instar larval stage, in situ reporter) PMID:26429885; (wandering third instar larval stage, RT-PCR) PMID:25064813; 2 more
- sas: (embryonic stage 16, immunohistochemistry) PMID:23764287
- Actbeta: (embryonic stage 17, RNA in situ) PMID:18820452; (wandering third instar larval stage, RNA in situ) PMID:18820452; 3 more
- Eps-15 (Epidermal growth factor receptor pathway substrate clone 15): (embryonic stage 16, RNA in situ) PMID:15798180
- Delta: (second instar larval stage, immunohistochemistry) PMID:8330521; (third instar larval stage, immunohistochemistry) PMID:8330521; 1 more
- AstC: (third instar larval stage, immunohistochemistry) PMID:11897395; (wandering third instar larval stage, RNA in situ) PMID:11897399
- Doa: (embryonic stage 14, immunohistochemistry) PMID:17828581; (embryonic stage 15, immunohistochemistry) PMID:17828581; 1 more
- CCAP: (third instar larval stage, immunohistochemistry) PMID:12642483
- Usp47: (embryonic stage 14, RNA in situ) PMID:8816485; (embryonic stage 15, RNA in situ) PMID:8816485; 1 more
- shep: (embryonic stage 16, RNA in situ) PMID:26271810; (embryonic stage 14, immunohistochemistry) PMID:23209434; 5 more
- CG7149: (wandering third instar larval stage, in situ reporter)
- Capa: (wandering third instar larval stage, mass spec) PMID:15706625; (wandering third instar larval stage, mass spec) PMID:12171930
- Mocs1: (wandering third instar larval stage, in situ reporter)
- tau: (embryonic stage 16, RNA in situ) PMID:11578871; (embryonic stage 17, RNA in situ) PMID:11578871
- Taf10: (embryonic stage 10, immunohistochemistry) PMID:10669741; (embryonic stage 13, immunohistochemistry) PMID:10669741; 3 more
- vvl: (embryonic stage 16, immunohistochemistry) PMID:7828848; (embryonic stage 15, immunohistochemistry) PMID:7828848
- svr: (larval stage, in situ reporter) PMID:31309630
- Swip-1: (embryonic stage 14, immunohistochemistry) PMID:21896648; (embryonic stage 13, immunohistochemistry) PMID:21896648; 3 more
- Plc21C: (wandering third instar larval stage, in situ reporter)
- Appl: (third instar larval stage, northern) PMID:2494667
- dlg1: (embryonic stage, immunohistochemistry) PMID:18171947
- lncRNA:CR43650: (wandering third instar larval stage, in situ reporter)
- bab1: (wandering third instar larval stage, immunohistochemistry) PMID:11973274
- CG1275: (embryonic stage 16, RNA in situ) PMID:21885285; (embryonic stage 17, RNA in situ) PMID:21885285
- Dyb: (embryonic stage, RNA in situ) PMID:15161095
- caz: (third instar larval stage, immunohistochemistry) PMID:22724023
- tnc: (third instar larval stage, immunohistochemistry) PMID:20152825; (third instar larval stage, RNA in situ) PMID:20152825
- pes: (third instar - cleared gut stage, RNA in situ) PMID:21948708; (wandering third instar larval stage, RNA in situ) PMID:21948708
- kek6: (third instar larval stage, in situ reporter) PMID:28846707
- mir-124: (late extended germ band stage, in situ reporter) PMID:22347817; (embryonic stage 11, in situ reporter) PMID:22347817; 14 more
- Cyp4g15: (third instar larval stage, RNA in situ) PMID:19289821
- Septin4: (embryonic stage 16, RNA in situ) PMID:18028112; (embryonic stage 15, RNA in situ) PMID:18028112; 1 more
- Ae2: (wandering third instar larval stage, in situ reporter)
- Syn1: (embryonic stage 16, RNA in situ) PMID:15161095; (embryonic stage 15, RNA in situ) PMID:15161095; 1 more
- Toll-7 (Toll-7): (embryonic stage 16, RNA in situ) PMID:12617819
- Tret1-1: (third instar larval stage, immunohistochemistry) PMID:26235423; (second instar larval stage, in situ reporter) PMID:26235423; 2 more
- Mettl14: (embryonic stage 15, RNA in situ) PMID:27919077
- fz: (wandering third instar larval stage, in situ reporter); (third instar larval stage, western) PMID:7923941
- lbl: (late embryonic stage, immunohistochemistry) PMID:9006070; (late embryonic stage, RNA in situ) PMID:9006070
- fuss: (third instar larval stage, RNA in situ) PMID:22874913; (embryonic stage 14, RNA in situ) PMID:22879948
- Cyfip (Cytoplasmic FMR1 interacting protein): (embryonic stage 16, immunohistochemistry) PMID:12818175; (dorsal closure stage, immunohistochemistry) PMID:12818175; 6 more
- Tbce: (third instar larval stage, immunohistochemistry) PMID:19297412
- Dys: (embryonic stage 15, RNA in situ) PMID:15161095; (embryonic stage 14, RNA in situ) PMID:15161095; 2 more
- Rtnl1: (embryonic stage, in situ reporter) PMID:17327273
- Lk: (wandering third instar larval stage, mass spec) PMID:15706625; (wandering third instar larval stage, mass spec) PMID:12171930
- hng3: (wandering third instar larval stage, in situ reporter)
- RluA-1: (third instar larval stage, in situ reporter) PMID:33028630
- Cip4: (third instar larval stage, immunohistochemistry) PMID:20554864
- bnl: (wandering third instar larval stage, in situ reporter)
- Vdup1: (embryonic stage 13, immunohistochemistry) PMID:18262515; (embryonic stage 14, immunohistochemistry) PMID:18262515; 3 more
- vkg: (larval stage, in situ reporter) PMID:8725239
- scu (scully): (third instar larval stage, northern) PMID:9585418
- Diap1: (wandering third instar larval stage, in situ reporter)
- chn: (embryonic stage 16, immunohistochemistry) PMID:21762412
- Nplp2: (wandering third instar larval stage, mass spec) PMID:12171930; (wandering third instar larval stage, mass spec) PMID:15706625
- Girdin: (embryonic stage, immunohistochemistry) PMID:25968313
- Prosalpha3 (Proteasome alpha3 subunit): (second instar larval stage, in situ reporter) PMID:12421421; (third instar larval stage, in situ reporter) PMID:12421421
- Dh44-R1 (Diuretic hormone 44 receptor 1): (larval stage, immunohistochemistry) PMID:15781884
- X11L: (embryonic stage 15, RNA in situ) PMID:16380111; (embryonic stage 16, RNA in situ) PMID:16380111; 1 more
- Scgbeta: (embryonic stage 16, RNA in situ) PMID:15161095; (embryonic stage 15, RNA in situ) PMID:15161095; 1 more
- mir-1000: (larval stage, in situ reporter) PMID:25643297; (embryonic stage 16, RNA in situ) PMID:25643297
- bbg: (larval stage, in situ reporter) PMID:16423565; (wandering third instar larval stage, in situ reporter)
- Nep4: (embryonic stage 17, immunohistochemistry) PMID:19880729; (embryonic stage 16, immunohistochemistry) PMID:19880729; 6 more
- Atx2: (third instar larval stage, western) PMID:27833845
- ex: (wandering third instar larval stage, in situ reporter)
- FoxK: (embryonic stage 14, RNA in situ) PMID:14745961; (embryonic stage 17, RNA in situ) PMID:14745961; 2 more
- Met: (wandering third instar larval stage, in situ reporter) PMID:28522854; (early third instar larval stage, RT-PCR) PMID:21968404
- Syn2: (third instar larval stage, immunohistochemistry) PMID:20632467; (first instar larval stage, immunohistochemistry) PMID:20632467
- Scgalpha: (embryonic stage 15, RNA in situ) PMID:15161095
- cpx: (late embryonic stage, RNA in situ) PMID:23159779
- Pxn (Peroxidasin): (wandering third instar larval stage, in situ reporter) PMID:29565247
- Uba5: (third instar larval stage, in situ reporter) PMID:38079206
- Sdr: (third instar larval stage, RT-PCR) PMID:23307869; (third instar larval stage, western) PMID:23307869; 1 more
- Ppt1: (embryonic stage, RNA in situ) PMID:18719403
- Hmbs: (wandering third instar larval stage, in situ reporter)
- Tk: (wandering third instar larval stage, mass spec) PMID:15706625
- inaE (inactivation no afterpotential E): (larval stage, RNA in situ) PMID:33912677; (embryonic stage 17, RNA in situ) PMID:33912677
- Nplp1: (wandering third instar larval stage, mass spec) PMID:12171930; (wandering third instar larval stage, mass spec) PMID:15706625
- Liprin-alpha: (larval stage, RNA in situ) PMID:11931739; (larval stage, immunohistochemistry) PMID:11931739
- Edem1 (ER degradation enhancer, mannosidase alpha-like 1): (third instar larval stage, RNA in situ) PMID:20652954
- CG33298: (wandering third instar larval stage, in situ reporter)
- Rbfox1: (embryonic stage 10, in situ reporter) PMID:20226779; (embryonic stage 17(iv), immunohistochemistry) PMID:20226779; 30 more
- stai: (embryonic stage 13, RNA in situ) PMID:20145240; (embryonic stage 16, RNA in situ) PMID:20145240; 5 more
- Zdhhc8: (embryonic stage, RNA in situ) PMID:18719403
- Mgstl: (third instar larval stage, in situ reporter) PMID:12324946; (larval stage, RNA in situ) PMID:10940555
- NK7.1: (wandering third instar larval stage, in situ reporter)
- Ntan1: (first instar larval stage, in situ reporter) PMID:28306125
- Octbeta1R: (third instar larval stage, in situ reporter) PMID:25743690
- ctp: (embryonic stage 16, RNA in situ) PMID:8628263
- Ank2: (embryonic stage 16, immunohistochemistry) PMID:18439406; (embryonic stage 17, immunohistochemistry) PMID:18439406
- HPS4: (wandering third instar larval stage, in situ reporter)
- Mettl3: (embryonic stage 15, RNA in situ) PMID:27919077
- DnaJ-H (DnaJ homolog): (wandering third instar larval stage, in situ reporter)
- CG5880: (embryonic stage, RNA in situ) PMID:18719403
- Csp: (third instar larval stage, immunohistochemistry) PMID:11389191
- whd: (wandering third instar larval stage, in situ reporter)
- Bili: (embryonic stage 16, RNA in situ) PMID:19572019; (embryonic stage 14, RNA in situ) PMID:19572019; 3 more
- BomS2: (wandering third instar larval stage, mass spec) PMID:12171930; (wandering third instar larval stage, mass spec) PMID:15706625
- tay: (embryonic stage 15, RNA in situ) PMID:24348264; (embryonic stage 16, RNA in situ) PMID:24348264; 1 more
- Ythdc1: (embryonic stage 15, RNA in situ) PMID:27919077
- DAAM: (embryonic stage 16, immunohistochemistry) PMID:19052223; (embryonic stage 14, immunohistochemistry) PMID:19052223; 6 more
- mtg: (embryonic stage 17, immunohistochemistry) PMID:17901219
- D2hgdh: (embryonic stage 17, in situ reporter) PMID:12324946; (embryonic stage 14, in situ reporter) PMID:12324946; 4 more
- CG7900: (wandering third instar larval stage, in situ reporter)
- haf: (embryonic stage 17, immunohistochemistry) PMID:18817735
- NaPi-T: (third instar larval stage, RNA in situ) PMID:20652954
- AstA: (wandering third instar larval stage, mass spec) PMID:15706625; (wandering third instar larval stage, mass spec) PMID:12171930
- CG13248: (embryonic stage 16, RNA in situ) PMID:21885285; (embryonic stage 17, RNA in situ) PMID:21885285
- Fhos: (first instar larval stage, in situ reporter) PMID:28306125
- Psc: (third instar larval stage, RNA in situ) PMID:7687213
- vig: (wandering third instar larval stage, in situ reporter)
- FMRFa: (third instar larval stage, immunohistochemistry) PMID:12642483; (larval stage, in situ reporter) PMID:8439413; 2 more
- Ppt2: (embryonic stage, RNA in situ) PMID:18719403
- slbo (slow border cells): (wandering third instar larval stage, in situ reporter)
- GstS1 (Glutathione S transferase S1): (wandering third instar larval stage, in situ reporter)
- Prosap: (third instar larval stage, immunohistochemistry) PMID:29074576
- par-1: (wandering third instar larval stage, in situ reporter)
- Ama: (embryonic stage 15, immunohistochemistry) PMID:10970840; (embryonic stage 14, immunohistochemistry) PMID:10970840; 1 more
- Hip14: (second instar larval stage, in situ reporter) PMID:18158335; (embryonic stage 17(i), in situ reporter) PMID:18158335; 13 more
- Ephrin: (embryonic stage 16, immunohistochemistry) PMID:12183373
- mei-W68: (wandering third instar larval stage, in situ reporter)
- CCHa2: (larval stage, RT-PCR) PMID:26020940
- sgg: (embryonic stage 16, in situ reporter) PMID:32760087
- bdg: (wandering third instar larval stage, in situ reporter)
- side-VI: (embryonic stage 16, RNA in situ) PMID:28829740
- Apt1: (embryonic stage, RNA in situ) PMID:18719403
- Akh: (wandering third instar larval stage, mass spec) PMID:15706625; (wandering third instar larval stage, mass spec) PMID:12171930
- HSPC300: (embryonic stage, immunohistochemistry) PMID:17894861
- anox: (larval stage, western) PMID:21917925
- CG31145: (wandering third instar larval stage, in situ reporter)
- nerfin-1: (embryonic stage 13, in situ reporter) PMID:19056518; (embryonic stage 12, in situ reporter) PMID:19056518
- Ide: (third instar larval stage, RT-PCR) PMID:24430872
- gsb-n: (third instar larval stage, in situ reporter) PMID:20554858
- sn (singed): (embryonic stage 16, in situ reporter) PMID:19592575; (embryonic stage 15, in situ reporter) PMID:19592575
- CG6191: (embryonic stage 17, in situ reporter) PMID:12324946; (embryonic stage 15, in situ reporter) PMID:12324946; 4 more
- wun: (wandering third instar larval stage, in situ reporter)
- Lpin: (third instar larval stage, western) PMID:20977671; (third instar larval stage, RT-PCR) PMID:20977671; 2 more
- Mmp2: (embryonic stage 15, RNA in situ) PMID:12530966; (embryonic stage 14, RNA in situ) PMID:12530966; 1 more
- HDAC3: (embryonic stage, RNA in situ) PMID:18454196; (larval stage, RNA in situ) PMID:18454196
- shg: (wandering third instar larval stage, in situ reporter)
- Sox21b: (embryonic stage 16, in situ reporter) PMID:23063363
- salm: (third instar larval stage, in situ reporter) PMID:10525348
- Pka-C1: (wandering third instar larval stage, in situ reporter)
- grim: (embryonic stage 17, RNA in situ) PMID:21558369; (embryonic stage 16, RNA in situ) PMID:21558369; 1 more
- AstC-R2: (larval stage, RNA in situ) PMID:12167655
- brat: (embryonic stage 14, RNA in situ) PMID:21896737; (embryonic stage 13, RNA in situ) PMID:21896737; 5 more
